glomerular basement membrane development (GO:0032836)
Mus musculus, miEAA, GO Annotations indirect mature

microRNAs (48):
- mmu-let-7b-5p
- mmu-miR-105
- mmu-miR-1197-3p
- mmu-miR-124-3p
- mmu-miR-129-1-3p
- mmu-miR-129-2-3p
- mmu-miR-129-5p
- mmu-miR-150-5p
- mmu-miR-15a-5p
- mmu-miR-181a-5p
- mmu-miR-1897-5p
- mmu-miR-1971
- mmu-miR-1981-5p
- mmu-miR-291a-3p
- mmu-miR-294-3p
- mmu-miR-295-3p
- mmu-miR-297a-5p
- mmu-miR-29a-3p
- mmu-miR-29b-3p
- mmu-miR-302a-3p
- mmu-miR-302b-3p
- mmu-miR-302d-3p
- mmu-miR-3064-5p
- mmu-miR-3085-3p
- mmu-miR-3087-3p
- mmu-miR-3097-3p
- mmu-miR-30e-5p
- mmu-miR-3101-5p
- mmu-miR-3110-5p
- mmu-miR-329-3p
- mmu-miR-3470a
- mmu-miR-3470b
- mmu-miR-3473c
- mmu-miR-362-3p
- mmu-miR-3961
- mmu-miR-466d-5p
- mmu-miR-466g
- mmu-miR-466i-5p
- mmu-miR-466k
- mmu-miR-466l-5p
- mmu-miR-509-5p
- mmu-miR-5110
- mmu-miR-5125
- mmu-miR-5127
- mmu-miR-675-3p
- mmu-miR-692
- mmu-miR-717
- mmu-miR-877-5p
